Organism: Homo sapiens
Source: Probes & Drugs

Targets (8):
- NFKB1 (nuclear factor kappa B subunit 1): biochemical pActivity 4.95
- LMNA (lamin A/C): biochemical pActivity 4.58
- TSHR (thyroid stimulating hormone receptor): biochemical pActivity 5.1
- CHRM1 (cholinergic receptor muscarinic 1): biochemical pActivity 4.9
- CYP2D6 (cytochrome P450 family 2 subfamily D member 6 (gene/pseudogene)): biochemical pActivity 4.5
- CYP3A4 (cytochrome P450 family 3 subfamily A member 4): biochemical pActivity 4.6
- HIF1A (hypoxia inducible factor 1 subunit alpha): biochemical pActivity 4.8
- ALDH1A1 (aldehyde dehydrogenase 1 family member A1): biochemical pActivity 4.35

Compound: CHLOROETHYLCLONIDINE
